Muscle Hypotonia (part 2 of 2)
Rattus norvegicus, Rat Genome Database disease ontology annotations

A diminution of the skeletal muscle tone marked by a diminished resistance to passive stretching.

Identifier: DOID:9005603
Synonyms: Decreased Muscle Tone; Flaccid Muscle Tone; Floppy Muscle; Floppy Muscles; Hypomyotonia; Hypotonia
Parent terms: is a Neuromuscular Manifestations
Child terms with annotated genes: glycogen storage disease IX (4); Allan-Herndon-Dudley syndrome (1); Birk-Barel syndrome (2); neurodevelopmental disorder with microcephaly, absent speech, and hypotonia (1); 3-M syndrome (3); hypotonia-cystinuria syndrome (4); Brunet-Wagner neurodevelopmental syndrome (1); neuronal ceroid lipofuscinosis 15 (1); ReNU syndrome (1); neurodevelopmental disorder with hypotonia, stereotypic hand movements, and impaired language (2); developmental delay, hypotonia, and impaired language (1); neurodevelopmental disorder with hypotonia, language delay, and skeletal defects with or without seizures (2); intellectual disability and myopathy syndrome (1); Ferguson-Bonni neurodevelopmental syndrome (1); neurodevelopmental disorder with seizures, hypotonia, and variable spasticity (1); neurodevelopmental disorder with hypotonia, poor growth, dysmorphic facies, and agammaglobulinemia (1); neurodevelopmental disorder with thin corpus callosum, hypotonia, and absent language (1); multiple congenital anomalies-hypotonia-seizures syndrome (4); congenital limbs-face contractures-hypotonia-developmental delay syndrome (2); osteosclerotic metaphyseal dysplasia (1); DeSanto-Shinawi syndrome (1); hypotonia, ataxia, and delayed development syndrome (1); autosomal recessive intellectual developmental disorder 73 (1); intellectual developmental disorder with hypotonia, impaired speech, and dysmorphic facies (1); neonatal lethal pontocerebellar hypoplasia, hypotonia, and respiratory insufficiency syndrome (1); Joubert syndrome 10 (3); Joubert syndrome 3 (1); Joubert syndrome 5 (1); fumarase deficiency (1); combined oxidative phosphorylation deficiency 3 (1); scalp-ear-nipple syndrome (1); Cohen syndrome (2); FG syndrome (3); De Hauwere syndrome (2); NEURODEVELOPMENTAL DISORDER WITH HYPOTONIA, SEIZURES, AND ABSENT LANGUAGE (3); SPASTIC TETRAPLEGIA AND AXIAL HYPOTONIA, PROGRESSIVE (1); USMANI-RIAZUDDIN SYNDROME, AUTOSOMAL DOMINANT (1); NEURODEVELOPMENTAL DISORDER WITH HYPOTONIA AND VARIABLE INTELLECTUAL AND BEHAVIORAL ABNORMALITIES (3); Neurodevelopmental Disorder with Hypotonia and Cerebellar Atrophy, with or without Seizures (1); NEURODEVELOPMENTAL DISORDER WITH HYPOTONIA AND DYSMORPHIC FACIES (1); Infantile Hypotonia with Psychomotor Retardation (4); NEURODEVELOPMENTAL DISORDER WITH HYPOTONIA, NEONATAL RESPIRATORY INSUFFICIENCY, AND THERMODYSREGULATION (1); INTELLECTUAL DEVELOPMENTAL DISORDER WITH HYPOTONIA AND BEHAVIORAL ABNORMALITIES (1); Developmental Delay with Hypotonia, Myopathy, and Brain Abnormalities (1); GROWTH RETARDATION, INTELLECTUAL DEVELOPMENTAL DISORDER, HYPOTONIA, AND HEPATOPATHY (1); NEURODEVELOPMENTAL DISORDER WITH HYPOTONIA, IMPAIRED SPEECH, AND BEHAVIORAL ABNORMALITIES (1); NEURODEVELOPMENTAL DISORDER WITH MICROCEPHALY, HYPOTONIA, AND ABSENT LANGUAGE (1); NEURODEVELOPMENTAL DISORDER WITH HYPOTONIA, FACIAL DYSMORPHISM, AND BRAIN ABNORMALITIES (1); Neurodevelopmental Disorder with Impaired Intellectual Development, Hypotonia, and Ataxia (1); SHORT STATURE, IMPAIRED INTELLECTUAL DEVELOPMENT, MICROCEPHALY, HYPOTONIA, AND OCULAR ANOMALIES (1); Al-Raqad Syndrome (1); Glycosylphosphatidylinositol Biosynthesis Defect 25 (1); Au-Kline Syndrome (4); Neurodevelopmental Disorder with Hypotonia, Dysmorphic Facies, and Skin Abnormalities (1); DEVELOPMENTAL DELAY, HYPOTONIA, MUSCULOSKELETAL DEFECTS, AND BEHAVIORAL ABNORMALITIES (1); NEURODEVELOPMENTAL DISORDER WITH HYPOTONIA AND GROSS MOTOR AND SPEECH DELAY (1); Snijders Blok-Fisher Syndrome (1); WHITE-KERNOHAN SYNDROME (1); Alazami-Yuan Syndrome (1); NEURODEVELOPMENTAL DISORDER WITH DYSMORPHIC FACIES, IMPAIRED SPEECH, AND HYPOTONIA (1)
Evidence codes: ISO sequence orthology

Genes annotated directly, continued:
- Wfs1: ISO from ClinVar PMID:22662265
- Fat4: ISO from ClinVar PMID:25741868
- Pah (phenylalanine hydroxylase): ISO from ClinVar PMID:10394930; ISO from ClinVar PMID:10479481
- Emc1 (ER membrane protein complex subunit 1): ISO from ClinVar PMID:25741868
- Fktn: ISO from ClinVar PMID:10545611
- Myh6: ISO from ClinVar PMID:25741868
- Kansl1: ISO from ClinVar PMID:20301783; ISO from CTD PMID:22544363
- Mycbp2: ISO from ClinVar PMID:25741868
- Nedd4l: ISO from ClinVar PMID:25741868
- Gli2: ISO from ClinVar PMID:28492532
- Cenpf: ISO from ClinVar PMID:25741868
- Ppfia3: ISO from ClinVar PMID:25741868
- Naxd: ISO from ClinVar PMID:25741868
- Gatad2b: ISO from ClinVar PMID:25741868
- Eef1a2: ISO from ClinVar PMID:24697219; ISO from ClinVar PMID:25741868
- Gys1: ISO from ClinVar PMID:28492532
- Gbe1: ISO from ClinVar PMID:25741868
- Kmt2a: ISO from ClinVar PMID:22795537
- Pus7: ISO from ClinVar PMID:25741868
- H1f4: ISO from ClinVar PMID:23945933
- Impdh2: ISO from ClinVar PMID:25741868
- Arhgef9: ISO from ClinVar PMID:28492532
- Grin2b: ISO from ClinVar PMID:25741868
- Mpv17 (mitochondrial inner membrane protein MPV17): ISO from ClinVar PMID:23714749
- Ift74: ISO from ClinVar PMID:25741868
- Trip12: ISO from ClinVar PMID:25741868
- Klhl20: ISO from ClinVar PMID:25741868
- Nars2: ISO from ClinVar PMID:25741868
- Creld1: ISO from ClinVar PMID:25741868
- Zfp292: ISO from ClinVar PMID:25741868
- Sart3: ISO from ClinVar PMID:37296101
- Rrm2b: ISO from CTD PMID:19138848; ISO from ClinVar PMID:25741868
- Kat6a: ISO from ClinVar PMID:25741868
- Col6a1: ISO from ClinVar PMID:20302629
- Atp2b3: ISO from ClinVar PMID:25741868
- Ywhaz: ISO from ClinVar PMID:25741868
- Oxct1: ISO from ClinVar PMID:25741868
- Sacs: ISO from ClinVar PMID:18465152
- Pla2g6: ISO from ClinVar PMID:18414213
- Fcsk (fucose kinase): ISO from ClinVar PMID:25741868
- Fezf2: ISO from ClinVar PMID:25741868
- Tomm7: ISO from ClinVar; ISO from ClinVar PMID:36299998
- Hdac2: ISO from ClinVar PMID:11302704
- Hexb (hexosaminidase subunit beta): ISO from ClinVar PMID:16199547
- Sars2: ISO from ClinVar PMID:17576681
- Slc1a4: ISO from ClinVar PMID:25741868
- Fgfr3: ISO from ClinVar PMID:10053006; ISO from ClinVar PMID:10094188
- Lrsam1: ISO from ClinVar PMID:25741868
- Mecr: ISO from ClinVar PMID:17576681
- Scn3a (sodium voltage-gated channel alpha subunit 3): ISO from ClinVar PMID:25741868
- Mecp2: ISO from ClinVar PMID:10508514; ISO from CTD PMID:19559301
- Scn1b: ISO from ClinVar PMID:25741868
- Colq: ISO from ClinVar PMID:25741868
- Pomt2: ISO from ClinVar PMID:28492532
- Flna: ISO from ClinVar PMID:25741868
- Ap4b1: ISO from ClinVar PMID:22290197
- Cacna1s: ISO from ClinVar PMID:25741868
- Sox4: ISO from ClinVar PMID:25741868
- Trmt1: ISO from ClinVar PMID:25741868
- Epg5: ISO from ClinVar PMID:25741868
- Pkhd1: ISO from ClinVar PMID:25741868
- Frrs1l: ISO from ClinVar PMID:23056405
- Gjc2: ISO from ClinVar PMID:25741868
- Smad3: ISO from ClinVar PMID:25741868
- Map2k2: ISO from ClinVar PMID:16439621
- Nipbl: ISO from ClinVar PMID:15146185
- Efemp1: ISO from ClinVar PMID:25741868
- Ddc: ISO from ClinVar PMID:25001633
- Nrxn2: ISO from ClinVar PMID:25741868
- Kcnj10: ISO from ClinVar PMID:19289823
- Ppp2r1a: ISO from ClinVar PMID:25741868
- Tbp: ISO from ClinVar PMID:25741868
- Pdha1 (pyruvate dehydrogenase E1 subunit alpha 1): ISO from ClinVar PMID:10679936
- Med13l: ISO from ClinVar PMID:25741868
- Sptan1 (spectrin, alpha, non-erythrocytic 1): ISO from ClinVar PMID:25741868
- Phka2: ISO from ClinVar PMID:10330341
- Gldc: ISO from ClinVar; ISO from ClinVar PMID:16450403
- Arf3: ISO from ClinVar PMID:25741868
- Calm1: ISO from ClinVar PMID:25741868
- Mlycd: ISO from ClinVar PMID:28492532
- Prune1: ISO from ClinVar PMID:25741868
- Opa3: ISO from ClinVar PMID:25741868
- Ryr3: ISO from ClinVar PMID:25741868
- Asxl1 (ASXL transcriptional regulator 1): ISO from ClinVar PMID:16412590
- Zc4h2: ISO from ClinVar PMID:25741868
- Lins1: ISO from ClinVar PMID:25741868
- Hnrnpu: ISO from ClinVar PMID:25741868
- Asah1: ISO from ClinVar PMID:24355074
- Tfg: ISO from ClinVar PMID:23479643
- Tyr: ISO from ClinVar PMID:1429711
- Setd1a: ISO from ClinVar PMID:25741868
- Arhgef15: ISO from ClinVar PMID:28492532
- Brsk2: ISO from ClinVar PMID:25741868
- Otog: ISO from ClinVar PMID:25741868
- Kcnma1: ISO from ClinVar PMID:25741868
- Tuba1a: ISO from ClinVar PMID:17218254; ISO from ClinVar PMID:25741868
- Abl1: ISO from ClinVar PMID:25741868
- Lig3: ISO from ClinVar PMID:25741868
- Kmt2c (lysine methyltransferase 2C): ISO from ClinVar PMID:25741868
- Cnksr2 (connector enhancer of kinase suppressor of Ras 2): ISO from ClinVar PMID:25741868
- Magel2: ISO from ClinVar PMID:24076603
- Kif1a: ISO from ClinVar PMID:25209998
- Chd1: ISO from ClinVar PMID:25741868
- Acta1: ISO from ClinVar PMID:10508519
- Vrk1: ISO from ClinVar PMID:19646678
- Slc26a3: ISO from ClinVar PMID:16199547
- Gamt: ISO from ClinVar PMID:15108290
- Wdr20: ISO from ClinVar PMID:25741868
- Glrb: ISO from ClinVar PMID:25741868
- Arfgef1: ISO from ClinVar PMID:25741868
- Tnfrsf13b: ISO from ClinVar PMID:17697196
- Psmb9 (proteasome 20S subunit beta 9): ISO from ClinVar PMID:25741868
- Tsc2: ISO from ClinVar PMID:25741868
- Aars1: ISO from ClinVar PMID:25741868
- Irf2bpl: ISO from ClinVar PMID:25741868
- Hivep2: ISO from ClinVar PMID:28492532
- Aimp1: ISO from ClinVar PMID:25741868
- Zeb2: ISO from ClinVar PMID:25741868
- Atrx: ISO from ClinVar PMID:10632111; ISO from ClinVar PMID:10995512
- Slc52a3: ISO from ClinVar PMID:21512156
- Gba1: ISO from ClinVar PMID:10079102
- Rnaseh2a: ISO from ClinVar PMID:17846997
- Nubpl: ISO from ClinVar; ISO from ClinVar PMID:25741868
- Flvcr1: ISO from ClinVar PMID:21070897
- Prickle1 (prickle planar cell polarity protein 1): ISO from ClinVar PMID:25741868
- Dpagt1: ISO from ClinVar PMID:22742743
- Pprc1: ISO from ClinVar PMID:25741868
- Setbp1: ISO from ClinVar PMID:20436468
- Grm1: ISO from ClinVar PMID:28492532
- Pex2: ISO from ClinVar PMID:10528859
- Slc2a10: ISO from ClinVar PMID:17935213
- Brca2: ISO from ClinVar PMID:10978364; ISO from ClinVar PMID:12655567
- Pten: ISO from ClinVar PMID:10555148
- Trappc9: ISO from ClinVar PMID:25741868
- Cog1: ISO from ClinVar PMID:25741868
- Ago2: ISO from ClinVar PMID:25741868
- Braf: ISO from ClinVar PMID:16439621
- Traf7: ISO from ClinVar PMID:25741868
- Sp9 (Sp9 transcription factor): ISO from ClinVar PMID:25741868
- Kif5b: ISO from ClinVar PMID:25741868
- Cacna1a: ISO from ClinVar PMID:10987655
- Arx (aristaless related homeobox): ISO from ClinVar PMID:25741868
- Grid2: ISO from ClinVar PMID:25741868
- Alg13: ISO from ClinVar PMID:33734437
- Ahdc1: ISO from ClinVar PMID:24791903
- Snx27 (sorting nexin 27): ISO from ClinVar PMID:28492532
- Dock3: ISO from ClinVar; ISO from ClinVar PMID:28195318
- Dsp: ISO from ClinVar PMID:25741868
- St3gal5: ISO from ClinVar PMID:25741868
- mt-Nd4 (NADH dehydrogenase 4, mitochondrial): ISO from ClinVar; ISO from ClinVar PMID:10976107
- Hnrnpdl: ISO from ClinVar PMID:24647604
- Ggcx: ISO from ClinVar PMID:18800149
- Alx4: ISO from ClinVar PMID:19692347
- Auts2: ISO from ClinVar PMID:25205402
- Rtn2: ISO from ClinVar PMID:25741868
- Echdc1: ISO from ClinVar PMID:25741868
- Fbxl4: ISO from ClinVar PMID:25741868
- Umps: ISO from ClinVar PMID:25741868
- Mtfmt: ISO from ClinVar PMID:21907147
- Osgep: ISO from ClinVar PMID:25741868
- Ghrhr: ISO from ClinVar PMID:12444890
- Cdk13: ISO from ClinVar PMID:25741868
- Vps13a: ISO from ClinVar PMID:25741868
- Pogz: ISO from ClinVar PMID:25741868
- Chd3: ISO from ClinVar PMID:25741868
- Pdcd10: ISO from ClinVar PMID:15543491
- Mtm1: ISO from ClinVar PMID:25741868
- Oca2: ISO from ClinVar PMID:25741868
- Gabra3: ISO from ClinVar PMID:27572814
- Hdac8: ISO from ClinVar PMID:21320778
- Ighmbp2: ISO from ClinVar PMID:14681881
- Kcna2: ISO from ClinVar PMID:2533790
- Mks1: ISO from ClinVar PMID:18327255; ISO from ClinVar PMID:25741868
- Prkcz: ISO from ClinVar PMID:25741868
- Lmx1b: ISO from ClinVar PMID:25741868
- Efl1: ISO from ClinVar PMID:25741868
- Tet3: ISO from ClinVar PMID:25741868
- Ube4a: ISO from ClinVar PMID:25741868
- Tbl1xr1: ISO from ClinVar PMID:35101336
- Rac1 (Rac family small GTPase 1): ISO from ClinVar PMID:25741868
- Triobp: ISO from ClinVar PMID:24033266
- Stxbp1: ISO from ClinVar PMID:18414213; ISO from ClinVar PMID:20887364
- Bcl11a: ISO from ClinVar PMID:25741868
- Pepd: ISO from ClinVar PMID:12384772; ISO from ClinVar PMID:28492532
- Glmn (glomulin, FKBP associated protein): ISO from ClinVar PMID:25741868
- Myt1l: ISO from ClinVar PMID:25741868
- Yars1: ISO from ClinVar PMID:25741868
- Gnao1: ISO from ClinVar PMID:16199547; ISO from ClinVar PMID:17576681
- Bmpr1b: ISO from ClinVar PMID:25741868
- Rad51: ISO from ClinVar PMID:25741868
- Tcf4: ISO from ClinVar PMID:16199547
- Bap1: ISO from ClinVar PMID:25741868
- Jmjd1c: ISO from ClinVar PMID:28492532
- Pik3ca: ISO from ClinVar PMID:22729224
- Ndufaf7: ISO from ClinVar PMID:25741868
- Qars1: ISO from ClinVar PMID:24656866
- Slc6a1: ISO from ClinVar PMID:22495306
- Ube3b: ISO from ClinVar PMID:25741868
- Mypn: ISO from ClinVar PMID:25741868
- F7: ISO from ClinVar PMID:25741868
- Selenon: ISO from ClinVar PMID:12192640
- Ogt: ISO from ClinVar PMID:12724313
- Mapk10: ISO from ClinVar PMID:25741868
- Hsd17b10: ISO from ClinVar PMID:28492532
- Cited2: ISO from ClinVar PMID:25741868
- Hbb-b1: ISO from ClinVar PMID:12818227
- Micos13: ISO from ClinVar PMID:25741868
- Myh7: ISO from ClinVar PMID:10862102
- Map3k7 (mitogen activated protein kinase kinase kinase 7): ISO from ClinVar PMID:25741868
- L1cam: ISO from ClinVar PMID:25741868
- Cbl: ISO from ClinVar PMID:19571318; ISO from ClinVar PMID:20619386
- Pafah1b1: ISO from ClinVar PMID:10441340
- Spop (speckle type BTB/POZ protein): ISO from ClinVar PMID:25741868
- Piezo2: ISO from ClinVar PMID:25741868
- Hfe: ISO from ClinVar PMID:10381492
- Eed: ISO from ClinVar PMID:25741868
- Grin1: ISO from ClinVar PMID:25741868
- Pdhx: ISO from ClinVar PMID:28492532
- Slc45a2: ISO from ClinVar PMID:14961451
- Vldlr: ISO from ClinVar; ISO from ClinVar PMID:25741868
- Nav2: ISO from ClinVar PMID:25741868
- Trip11: ISO from ClinVar PMID:25741868
- Afg3l2: ISO from ClinVar PMID:25741868
- Erf: ISO from ClinVar PMID:23354439
- Tpm2: ISO from ClinVar PMID:28492532
- Tnni3: ISO from ClinVar PMID:20031618
- Diaph1: ISO from ClinVar PMID:25741868
- Dennd5b: ISO from ClinVar PMID:25741868
- Kmt2e: ISO from ClinVar PMID:25741868
- Ctdp1: ISO from ClinVar PMID:14517542
- Kynu: ISO from ClinVar PMID:25741868
- Ppp2r5d (protein phosphatase 2, regulatory subunit B', delta): ISO from ClinVar PMID:25533962; ISO from ClinVar PMID:25741868
- Spast: ISO from ClinVar PMID:11309678; ISO from ClinVar PMID:20932283
- Orc1: ISO from ClinVar PMID:25741868
- Mef2c: ISO from ClinVar PMID:25741868
- Acp5: ISO from ClinVar PMID:21217752
- Recql4: ISO from ClinVar PMID:12734318
- Lama2: ISO from ClinVar PMID:12601554
- Fh: ISO from ClinVar PMID:15663510
- Rai1: ISO from ClinVar PMID:24715852; ISO from ClinVar PMID:25741868
- Dock7: ISO from ClinVar PMID:25741868
- Ppm1d: ISO from ClinVar PMID:25741868
- Nsd1: ISO from ClinVar PMID:18414213
- Poglut1: ISO from ClinVar PMID:28492532
- Tert: ISO from ClinVar PMID:28492532
- Chrnb1: ISO from ClinVar PMID:17576681
- Mybpc1: ISO from ClinVar PMID:25741868
- Gnb1: ISO from ClinVar PMID:19344873
- Zmym3: ISO from ClinVar PMID:24721225
- Kif21b: ISO from ClinVar PMID:25741868
- Naa15: ISO from ClinVar PMID:25741868
- Obsl1 (obscurin like cytoskeletal adaptor 1): ISO from ClinVar PMID:25741868
- C6: ISO from ClinVar PMID:16199547
- Polr3a: ISO from ClinVar PMID:25741868
- Mymk: ISO from ClinVar PMID:25741868
- Igf1r: ISO from ClinVar PMID:28492532
- Kdm5b: ISO from ClinVar PMID:25741868
- Grin2a: ISO from ClinVar PMID:25741868
- Gls: ISO from ClinVar PMID:25741868
- Smpd1 (sphingomyelin phosphodiesterase 1): ISO from ClinVar PMID:12369017
- Slc9a6: ISO from ClinVar PMID:25741868
- Ano3: ISO from ClinVar PMID:25741868
- Hace1: ISO from ClinVar PMID:26424145
- Pak1: ISO from ClinVar PMID:25741868
- Ush1c: ISO from ClinVar PMID:10973247
- Pacs1 (phosphofurin acidic cluster sorting protein 1): ISO from ClinVar PMID:28492532
- Gabrg2: ISO from ClinVar; ISO from ClinVar PMID:25741868
- Alg1: ISO from ClinVar PMID:17576681
- Kras: ISO from ClinVar PMID:16474404
- Tcf20: ISO from ClinVar PMID:25741868
- Mettl23: ISO from ClinVar PMID:25741868
- Galc: ISO from ClinVar PMID:23462331
- Dlg3: ISO from ClinVar PMID:25741868
- Zfhx3: ISO from ClinVar PMID:25741868
- Kmt5b: ISO from ClinVar PMID:25741868
- Rnf43: ISO from ClinVar PMID:25741868
- Cask: ISO from ClinVar PMID:18414213
- Qrich1: ISO from ClinVar PMID:25741868
- Galns: ISO from ClinVar PMID:15235041
- Mapk8ip3: ISO from ClinVar PMID:25741868
- Phip: ISO from ClinVar PMID:16199547
- Syvn1: ISO from ClinVar PMID:25741868
- Ccdc174 (coiled-coil domain containing 174): ISO from ClinVar PMID:25741868
- Agk: ISO from ClinVar PMID:22415731
- Foxred1: ISO from ClinVar PMID:16199547
- Itpr1: ISO from ClinVar; ISO from ClinVar PMID:10664581
- Ccdc88c (coiled-coil and HOOK domain protein 88C): ISO from ClinVar PMID:18414213
- Kif21a: ISO from ClinVar PMID:25741868
- Ambn: ISO from ClinVar PMID:25741868
- Gnb5: ISO from ClinVar PMID:25741868
- Fbn2 (fibrillin 2): ISO from ClinVar PMID:24033266
- Asxl3 (ASXL transcriptional regulator 3): ISO from ClinVar PMID:25741868
- Prmt7: ISO from ClinVar PMID:16199547
- Foxg1: ISO from ClinVar PMID:1356269
- Tbc1d24: ISO from ClinVar PMID:23526554
- Ahi1: ISO from ClinVar PMID:25741868
- Gnb2: ISO from ClinVar PMID:25741868
- Ebf3: ISO from ClinVar PMID:20876732; ISO from ClinVar PMID:25741868
- Mycn: ISO from ClinVar PMID:25741868
- Usp9x: ISO from ClinVar PMID:24607389
- Slc2a1: ISO from ClinVar PMID:21555602
- Kif7: ISO from ClinVar PMID:25741868
- Dym (dymeclin): ISO from ClinVar PMID:12491225
- Alg3: ISO from ClinVar PMID:25741868
- Zfx: ISO from ClinVar PMID:25741868
- Tubb5: ISO from ClinVar PMID:25741868
- Tlk2: ISO from ClinVar PMID:25741868
- Csgalnact1: ISO from ClinVar PMID:28492532
- Kmt2d: ISO from ClinVar PMID:20711175; ISO from ClinVar PMID:21280141
- Crat: ISO from ClinVar PMID:28492532
- Morc2: ISO from ClinVar PMID:25741868
- Ctnna1: ISO from ClinVar PMID:25741868
- Pclo: ISO from ClinVar PMID:25741868
- Dhx36: ISO from ClinVar PMID:25741868
- Btd: ISO from ClinVar PMID:10206677
- Polr3b: ISO from ClinVar PMID:25741868
- Echs1: ISO from ClinVar PMID:25741868
- Tbr1: ISO from ClinVar PMID:25741868
- Raf1: ISO from ClinVar PMID:25741868
- Sim1: ISO from ClinVar PMID:25741868
- Nrxn1: ISO from ClinVar PMID:25741868
- Gpsm2: ISO from ClinVar PMID:22578326
- Acadm: ISO from ClinVar PMID:11346377
- Huwe1: ISO from ClinVar PMID:25741868
- Fbxw11: ISO from ClinVar PMID:25741868
- Ocrl: ISO from ClinVar PMID:21031565
- Sdha: ISO from ClinVar PMID:20484225
- Kcnq1 (potassium voltage-gated channel subfamily Q member 1): ISO from ClinVar PMID:25741868
- Als2: ISO from ClinVar PMID:11586298
- Hikeshi: ISO from ClinVar PMID:25741868
- Myh3: ISO from ClinVar PMID:25741868
- Ppt1: ISO from ClinVar PMID:10191107
- Ep300: ISO from ClinVar PMID:25741868
- Camk2b: ISO from ClinVar PMID:25741868
- Mefv (MEFV innate immunity regulator, pyrin): ISO from ClinVar PMID:10090880
- H3f3b: ISO from ClinVar PMID:28492532
- Shank2: ISO from ClinVar PMID:25741868
- Cux1: ISO from ClinVar PMID:25741868
- Ush2a (usherin): ISO from ClinVar PMID:10729113
- Lmna: ISO from ClinVar PMID:22491857
- Tbx19: ISO from ClinVar PMID:25741868
- Coq4: ISO from ClinVar PMID:25658047
- Dlg4: ISO from ClinVar PMID:25741868
- Kmt2b: ISO from ClinVar PMID:25741868
- Odad3: ISO from ClinVar PMID:25192045
- Ift172: ISO from ClinVar PMID:24140113
- Hpdl: ISO from ClinVar PMID:25741868
- Gfer: ISO from ClinVar PMID:25741868
- Wdr44: ISO from ClinVar PMID:25741868
- Kdm5c: ISO from ClinVar PMID:25666439
- Atp8a2: ISO from ClinVar PMID:25741868
- Suclg2: ISO from ClinVar PMID:28492532
- Puf60 (poly-U binding splicing factor 60): ISO from ClinVar PMID:25741868
- mt-Atp6: ISO from ClinVar; ISO from ClinVar PMID:27450679
- Traf3: ISO from ClinVar PMID:28492532
- Kcnb2: ISO from ClinVar PMID:25741868
- Dync1h1 (dynein cytoplasmic 1 heavy chain 1): ISO from ClinVar PMID:22368300
- Ercc6: ISO from ClinVar PMID:10767341
- Plod1: ISO from ClinVar PMID:10874315
- Kcnt1: ISO from ClinVar PMID:25741868
- Myo18b: ISO from ClinVar PMID:25741868
- Mbd5: ISO from ClinVar PMID:16199547; ISO from ClinVar PMID:25741868
- Th: ISO from ClinVar PMID:20056467
- Snap25: ISO from ClinVar PMID:25741868
- Septin9: ISO from ClinVar PMID:16186812
- Comp: ISO from ClinVar PMID:25741868
- Wwc3: ISO from ClinVar PMID:25741868
- Ltbp4: ISO from ClinVar PMID:19836010
- Col4a1: ISO from ClinVar PMID:17078022
- Fryl: ISO from ClinVar PMID:25741868
- Gabbr2: ISO from ClinVar PMID:25741868
- Naa10: ISO from ClinVar PMID:25099252
- Tubb4b (tubulin, beta 4B class IVb): ISO from ClinVar PMID:25741868
- Atp7b: ISO from ClinVar PMID:10453196
- Letm1: ISO from ClinVar; ISO from CTD PMID:14706454
- Adgrg1: ISO from ClinVar PMID:15044805; ISO from ClinVar PMID:18414213
- Sin3a: ISO from ClinVar PMID:25741868
- Dnm1l: ISO from ClinVar PMID:25741868
- Glb1: ISO from ClinVar PMID:11511921; ISO from ClinVar PMID:16941474
- Slc6a3: ISO from ClinVar PMID:10889530
- Dnah14: ISO from ClinVar PMID:25741868
- Slc19a3 (solute carrier family 19 member 3): ISO from ClinVar PMID:23423671
- Brat1: ISO from ClinVar PMID:22279524
- Actb: ISO from ClinVar PMID:25741868
- Slc39a8: ISO from ClinVar PMID:25741868
- Psmc5: ISO from ClinVar PMID:25741868
- Clcn5: ISO from ClinVar PMID:25741868
- Inpp5k: ISO from ClinVar PMID:25741868
- Pitx2 (paired-like homeodomain 2): ISO from ClinVar PMID:28492532
- Frmd5: ISO from ClinVar PMID:25741868
- Slc38a8: ISO from ClinVar PMID:25741868
- Grn: ISO from ClinVar PMID:16862116
- Cc2d1a: ISO from ClinVar PMID:25741868
- Sting1: ISO from ClinVar PMID:25741868
- Fbn1: ISO from ClinVar PMID:24033266
- Bmp2: ISO from ClinVar PMID:25741868
- Cit: ISO from ClinVar PMID:25741868
- Amotl1: ISO from ClinVar PMID:25741868
- Ywhae: ISO from ClinVar PMID:25741868
- Cep290: ISO from ClinVar PMID:16682970
- Twist1: ISO from ClinVar PMID:10649491
- Rnaseh2b: ISO from ClinVar PMID:16845400
- Ryr1: ISO from ClinVar PMID:16199547
- Ndufs4: ISO from ClinVar PMID:28492532
- Camsap1: ISO from ClinVar PMID:25741868
- Atp7a: ISO from ClinVar PMID:25741868
- Dars2: ISO from ClinVar PMID:17384640
- Phactr1: ISO from ClinVar PMID:25741868
- Dysf: ISO from ClinVar PMID:19084402

Genes annotated directly: ISO from ClinVar (105):
Afg2b Ank3 Ap1s2 Atp10b Atp2b1 Atxn2 Baz2b Bcap31 Brpf1 Cachd1 Chd2 Cnot3 Cpt1a Dhx9 Dmap1 Dse Ears2 Eef2 Eftud2 Eif2s3 Eif4a2 Eif5a Ferry3 Gan Gata2
Gnai1 Grin2d Gys2 Hnmt Hspb1 Kcnk3 Kcnk9 Kiaa1210 Las1l Lrpprc Macf1 Maf Mfn1 Mmut Mpp4 mt-Cytb Muc4 Myh15 Myl10 Mylk Myo3a Myo9a Naa30 Nckap1 Ndufa12
Net1 Notch3 Nrxn3 Nsun2 Ofd1 Oxa1l Papss1 Pc Pde10a Pdzd4 Phf8 Pibf1 Plxnb3 Porcn Pqbp1 Prex2 Prkce Prps1 Prr12 Ptchd1 Pum1 Rad54l2 Ralgapa1 Rere Rph3a
Rpl10 Rpl11 Rps23 Rps6kc1 Rubcn Senp7 Setd1b Sirt5 Slc6a2 Smarca5 Smarcc2 Snrnp200 Stat1 Sts Syt12 Taf1 Tbx1 Tcof1 Tgfb2 Topors Trmt10c Tsc1 Tubb4a Usp7 Wdr45
Wdr81 Zbtb18 Zdhhc9 Zic1 Znf865

Further genes annotated to more specific terms (66):
Wbp4, Psmb1, Polr2a, Zfp407, Cpsf3, Otud7a, Taf6, Vamp2, Spag1, Gsx2, Tbce, Rbl2, Naa20, Rnu4-2, Sel1l, Cul7, Piga, Ccdc8, Pgbd5, Ap1g1, Anapc7, Pkd1, Tsen2, Ppp1r21, Svbp,
Phkb, Ctbp1, Sod1, Ddb1, Spen, Hdac4, Tnpo2, Dcps, Foxc1, Phka1, Ppm1b, Vhl, Pigk, Camkmt, Kctd1, Pou4f1, Filip1, Gatm, Ankrd44, Abcc9, Golga2, Prepl, Phkg2, Tcf3, Cdk8,
Ntng2, Fam13a, Slc3a1, Dagla, Adarb1, Fbxw7, Pgm2l1, Eef1d, Madd, C18h18orf32, Ccdc88a, Grm7, Tsfm, Pigq, Lrrk1, Iars1
